# Megakaryocyte, Embryo

Organism: Homo sapiens
Source: CellMarker 2.0
Tissue: Embryo
Condition: normal

Marker genes (6):
- CD41a: experiment (PMID 33340451)
- CD9 (CD9 molecule): experiment (PMID 33340451)
- GP1BA (glycoprotein Ib platelet subunit alpha): experiment (PMID 33340451)
- ITGA2B (integrin subunit alpha 2b): experiment (PMID 33340451)
- PF4 (platelet factor 4): experiment (PMID 33340451)
- SELP (selectin P): experiment (PMID 33340451)

Cell Ontology: CL:0000556
Papers: Decoding Human Megakaryocyte Development. Cell stem cell 2020 (PMID 33340451)
